GO term: calcium ion transmembrane transporter activity
Species: Aspergillus nidulans FGSC A4
Database: Gene Ontology annotations
Description: Enables the transfer of calcium (Ca) ions from one side of a membrane to the other.
Identifier: GO:0015085
Parent terms: is a metal ion transmembrane transporter activity
Child terms with annotated genes: calcium channel activity (11); P-type calcium transporter activity (7); calcium:monoatomic cation antiporter activity (5)
Aspect: molecular function
Evidence codes: IBA biological aspect of ancestor

Genes annotated directly (1):
- ANIA_04814 (TMEM165/GDT1 family protein): enables, IBA

Further genes annotated to more specific terms (23):
- pmcB (calcium-transporting ATPase pmcB)
- ANIA_07173 (putative membrane bound cation transporter)
- ANIA_04508 (protein bxiA)
- ANIA_06986 (calcium/hydrogen antiporter)
- pmcA (calcium-transporting ATPase pmcA)
- ANIA_00471 (protein vcxA)
- ANIA_05167 (vWFA and PH domain-containing RING finger protein)
- ANIA_05088 (cation-translocating P-type ATPase)
- ANIA_08842 (protein mid1)
- ANIA_09146 (uncharacterized protein)
- ANIA_07571 (Mechanosensitive ion channel family)
- ANIA_07510 (hydrogen/calcium exchanger domain-containing protein)
- yvc1 (protein yvc1)
- pmcC (putative calcium transporting ATPase (Pmc1))
- ANIA_01133 (Bax inhibitor-1 family protein)
- cch1 (calcium channel protein CCH1)
- pmr1 (Ca(2+)/Mn(2+)-transporting P-type ATPase PMR1)
- ANIA_05821 (hydrogen/calcium exchanger domain-containing protein)
- ANIA_05743 (calcium-transporting ATPase)
- ANIA_05367 (uncharacterized protein)
- ANIA_10250 (uncharacterized protein)
- ANIA_02827 (uncharacterized protein)
- ANIA_06053 (serine/threonine protein kinase)
